Gene list: MP:0005025 abnormal response to infection
Species: Mus musculus
Database: Enrichr library MGI Mammalian Phenotype 2017
Set type: genes associated with a phenotype

Genes (66):
- Apoe (apolipoprotein E)
- Bcl10 (B cell leukemia/lymphoma 10)
- Bcl2l11 (BCL2 like 11)
- Bcl6b (B cell CLL/lymphoma 6, member B)
- Cd3g (CD3 antigen, gamma polypeptide)
- Cd44 (CD44 antigen)
- Clec4d (C-type lectin domain family 4, member d)
- Ctsc (cathepsin C)
- Dck (deoxycytidine kinase)
- Dhx58 (DExH-box helicase 58)
- Efhd2 (EF hand domain containing 2)
- Erap1 (endoplasmic reticulum aminopeptidase 1)
- Gab2 (growth factor receptor bound protein 2-associated protein 2)
- Hrh1 (histamine receptor H1)
- Ier3 (immediate early response 3)
- Ifnar1 (interferon (alpha and beta) receptor 1)
- Ifnb1 (interferon beta 1, fibroblast)
- Ifng (interferon gamma)
- Ifngr1 (interferon gamma receptor 1)
- Ighm (immunoglobulin heavy constant mu)
- Ikbkb (inhibitor of kappaB kinase beta)
- Il10 (interleukin 10)
- Il13ra1 (interleukin 13 receptor, alpha 1)
- Il1rl1 (interleukin 1 receptor-like 1)
- Il4 (interleukin 4)
- Il9 (interleukin 9)
- Irf1 (interferon regulatory factor 1)
- Irf2 (interferon regulatory factor 2)
- Irf5 (interferon regulatory factor 5)
- Itgax (integrin alpha X)
- Itgb7 (integrin beta 7)
- Jak3 (Janus kinase 3)
- Kdelr1 (KDEL (Lys-Asp-Glu-Leu) endoplasmic reticulum protein retention receptor 1)
- Kdm6b (KDM1 lysine (K)-specific demethylase 6B)
- Klf5 (Kruppel-like transcription factor 5)
- Lgals3 (lectin, galactose binding, soluble 3)
- Map3k8 (mitogen-activated protein kinase kinase kinase 8)
- Mcam (melanoma cell adhesion molecule)
- Mmp9 (matrix metallopeptidase 9)
- Myd88 (myeloid differentiation primary response gene 88)
- Ndst2 (N-deacetylase/N-sulfotransferase (heparan glucosaminyl) 2)
- Nlrp3 (NLR family, pyrin domain containing 3)
- Nos2 (nitric oxide synthase 2, inducible)
- Pik3cg (phosphatidylinositol-4,5-bisphosphate 3-kinase catalytic subunit gamma)
- Prkcq (protein kinase C, theta)
- Ptger1 (prostaglandin E receptor 1 (subtype EP1))
- Ptger2 (prostaglandin E receptor 2 (subtype EP2))
- Ptger3 (prostaglandin E receptor 3 (subtype EP3))
- Ptgs2 (prostaglandin-endoperoxide synthase 2)
- Ptprc (protein tyrosine phosphatase receptor type C)
- Pycard (PYD and CARD domain containing)
- Rag1 (recombination activating 1)
- Rbpj (recombination signal binding protein for immunoglobulin kappa J region)
- Samhd1 (SAM domain and HD domain, 1)
- Cd36 (CD36 molecule)
- SERPINA3
- Setdb2 (SET domain, bifurcated 2)
- Spp1 (secreted phosphoprotein 1)
- St3gal4 (ST3 beta-galactoside alpha-2,3-sialyltransferase 4)
- Stat1 (signal transducer and activator of transcription 1)
- Tbc1d10c (TBC1 domain family, member 10c)
- Tcra (T cell receptor alpha chain)
- Ticam1 (TIR domain containing adaptor molecule 1)
- Tlr9 (toll-like receptor 9)
- Vav1 (vav guanine nucleotide exchange factor 1)
- Zbtb46 (zinc finger and BTB domain containing 46)
